Organism: Caenorhabditis elegans
Source: WormEnrichr library GO Biological Process GeneRIF
Set type: genes linked to the term through PubMed papers that mention both

Genes (15):
- abi-1 (SH3 domain-containing protein)
- cas-1 (Adenylyl cyclase-associated protein;C-CAP/cofactor C-like domain-containing protein)
- cas-2 (C-CAP/cofactor C-like domain-containing protein)
- cdc-42 (Cell division control protein 42 homolog)
- ced-10 (Ras-related protein ced-10)
- crml-1 (CARMIL pleckstrin homology domain-containing protein)
- fozi-1 (Formin-homology and zinc finger domains protein 1)
- gdi-1 (Rab GDP dissociation inhibitor)
- mig-10 (Abnormal cell migration protein 10)
- mig-2 (Ras-related C3 botulinum toxin substrate 1;Signal recognition particle protein)
- ptrn-1 (Patronin (microtubule-binding protein) homolog)
- slt-1 (Slit homolog 1 protein)
- unc-40 (Netrin receptor unc-40)
- unc-6 (Netrin unc-6)
- unc-73 (CRAL-TRIO domain-containing protein;DH domain-containing protein;Rho guanine nucleotide exchange factor 26;Triple functional domain protein)

Gene set: regulation of protein polymerization (GO:0032271)
